POU2F2 mouse
Mus musculus, Enrichr library TRRUST Transcription Factors 2019

Set type: curated targets of a transcription factor
Resource: https://www.grnpedia.org/trrust/

Genes (17):
- Il5ra (interleukin 5 receptor, alpha)
- Btk (Bruton agammaglobulinemia tyrosine kinase)
- Nos2 (nitric oxide synthase 2, inducible)
- Crisp3 (cysteine-rich secretory protein 3)
- Pdcd1lg2 (programmed cell death 1 ligand 2)
- Ifng (interferon gamma)
- Cd79b (CD79B antigen)
- Cd36 (CD36 molecule)
- Atp11c (ATPase, class VI, type 11C)
- Retn (resistin)
- Cd79a (CD79A antigen (immunoglobulin-associated alpha))
- Il5 (interleukin 5)
- Cxcr5 (C-X-C motif chemokine receptor 5)
- Lpl (lipoprotein lipase)
- Il2 (interleukin 2)
- Csf3 (colony stimulating factor 3 (granulocyte))
- Il4 (interleukin 4)
